muscle system process
Xenopus tropicalis, Gene Ontology annotations

An organ system process carried out at the level of a muscle. Muscle tissue is composed of contractile cells or fibers.

Identifier: GO:0003012
Parent terms: is a system process
Child terms with annotated genes: muscle contraction (66); relaxation of muscle (1)
Aspect: biological process
Evidence codes: ISS sequence or structural similarity

Genes annotated directly (1):
- trim72 (tripartite motif containing 72, E3 ubiquitin protein ligase): acts upstream of or within, ISS

Further genes annotated to more specific terms (67):
- bdkrb2 (bradykinin receptor B2)
- cald1 (caldesmon 1)
- chrna1 (cholinergic receptor, nicotinic alpha 1)
- chrnb1 (cholinergic receptor, nicotinic beta 1)
- chrnd (cholinergic receptor, nicotinic delta)
- chrne (cholinergic receptor, nicotinic epsilon)
- chrng (cholinergic receptor, nicotinic gamma)
- csrp3 (cysteine and glycine rich protein 3)
- edn1 (endothelin 1)
- edn2 (endothelin 2)
- edn3 (endothelin-3)
- htr1d (5-hydroxytryptamine (serotonin) receptor 1D, G protein-coupled)
- htr2b (5-hydroxytryptamine (serotonin) receptor 2B, G protein-coupled)
- htr7 (5-hydroxytryptamine (serotonin) receptor 7, adenylate cyclase-coupled)
- htr7l (5-hydroxytryptamine (serotonin) receptor 7, adenylate cyclase-coupled like)
- kcne1 (potassium channel, voltage gated subfamily E regulatory beta subunit 1)
- lmod2 (leiomodin 2)
- lmod3 (leiomodin 3)
- LOC100485637 (myosin-7)
- LOC100493121 (myosin-4)
- LOC100495065 (myosin-3)
- LOC100495212 (myosin-4-like)
- LOC100496654 (uncharacterized LOC100496654)
- MGC76092 (uncharacterized protein MGC76092)
- myh13 (myosin, heavy chain 13, skeletal muscle)
- myh3 (myosin, heavy chain 3, skeletal muscle, embryonic)
- myh7
- myl2 (myosin light chain 2)
- myl3 (myosin light chain 3)
- myl4 (myosin light chain 4)
- mylk2 (myosin light chain kinase 2)
- p2ry1 (purinergic receptor P2Y, G-protein coupled, 1)
- ptger3 (prostaglandin E receptor 3)
- rock2 (Rho-associated, coiled-coil containing protein kinase 2)
- scn1a (sodium channel, voltage gated, type I alpha subunit)
- scn1b (sodium channel, voltage gated, type I beta subunit)
- scn2a (sodium channel, voltage gated, type II alpha subunit)
- scn2b (sodium voltage-gated channel beta subunit 2)
- scn3a (sodium channel, voltage gated, type III alpha subunit)
- scn3b (sodium channel, voltage gated, type III beta subunit)
- scn4a (sodium channel, voltage gated, type IV alpha subunit)
- scn4b (sodium voltage-gated channel beta subunit 4)
- scn5a (sodium channel, voltage gated, type V alpha subunit)
- scn8a (sodium channel, voltage gated, type VIII alpha subunit)
- snta1 (syntrophin, alpha 1)
- snx25 (sorting nexin 25)
- stac (SH3 and cysteine rich domain)
- stac2 (SH3 and cysteine rich domain 2)
- stac3 (SH3 and cysteine rich domain 3)
- sulf1 (sulfatase 1)
- sulf2 (sulfatase 2)
- synm (synemin)
- tcap (titin-cap)
- tmod2 (tropomodulin 2)
- tmod3 (tropomodulin 3)
- tnni1 (troponin I1, slow skeletal type)
- tnni1.2 (troponin I type 1 (skeletal, slow), gene 2)
- tnni2 (troponin I2, fast skeletal type)
- tnni3 (troponin I3, cardiac type)
- tnnt1 (troponin T1, slow skeletal type)
- tnnt2 (troponin T2, cardiac type)
- tnnt3 (troponin T3, fast skeletal type)
- tpm1 (tropomyosin 1)
- tpm2 (tropomyosin 2)
- tpm3
- tpm4 (tropomyosin 4)
- ttn (titin)
